Organism: Homo sapiens
Source: GTRD 20.06
Method: at least one ChIP-seq meta-cluster of the factor in the promoter, -1000 to +100 bp from the transcription start site

Bound genes (8):
- ODR4 (odr-4 GPCR localization factor homolog)
- GMNN (geminin DNA replication inhibitor)
- ENSG00000272104
- NPRL2 (NPR2 like, GATOR1 complex subunit)
- CYB561D2 (cytochrome b561 family member D2)
- AL118558.3
- ENSG00000253217
- TPR (translocated promoter region, nuclear basket protein)

Factor: TFDP2 (transcription factor Dp-2)
